# diffuse gastric cancer

Organism: Xenopus laevis
Source: Alliance of Genome Resources disease annotations
Evidence codes: IEA electronic annotation

A stomach cancer that is characterized by development of diffuse (signet ring cell) gastric cancer underneath the stomach lining.

Associated genes (2):
- map3k1.L (mitogen-activated protein kinase kinase kinase 1 L homeolog): implicated via orthology, IEA based on MAP3K1 (Hsa)
- map3k1.S (mitogen-activated protein kinase kinase kinase 1 S homeolog): implicated via orthology, IEA based on MAP3K1 (Hsa)

Further genes annotated to more specific terms (2):
- cdh1.S (cadherin 1, type 1 S homeolog)
- cdh1.L (cadherin 1, type 1 L homeolog)

Identifier: DOID:0080763
Parent terms: is a stomach cancer
Child terms with annotated genes: hereditary diffuse gastric cancer (2)
